Gene set: nucleus (part 2 of 2)
Species: Homo sapiens
Database: Harmonizome dataset COMPARTMENTS Text-mining Protein Localization Evidence Scores
Description: A membrane-bounded organelle of eukaryotic cells in which chromosomes are housed and replicated. In most cells, the nucleus contains all of the cell's chromosomes except the organellar chromosomes, and is the site of RNA synthesis and processing. In some species, or in specialized cell types, RNA metabolism or DNA replication may be absent. (Gene Ontology, GO_0005634)
Set type: cellular component
Association: protein-cellular component associations from automated text-mining of biomedical literature
Measurement: association by text-mining

Genes, continued:
HP, NPTXR, EEF1G, NUMB, RYBP, KDM6B, HIVEP2, TNPO2, PPP1R10, RNMT, C1QBP, CLDN7, GADD45G, HSP90B1, ELAVL4, PARK7, S100P, FGF8, GDF15, UBB, RHOA, ATXN2, SOX3, PTS, PHACTR1,
CLIC4, HIC1, GSTT1, MTR, ITGAL, KIFC1, DBR1, TSNAX, DDX21, CBX3, PIK3C2A, MAP2K6, STIP1, BMAL1, RALA, PTH2R, PHC1, FGF21, PDE6B, CRYBA2, EFNB2, LIPE, POU4F1, CENPS, CCL22,
DBI, GRK5, RBBP8, UBR5, SSX1, TOB1, BACE1, MED19, ST13, NDUFAB1, CALCOCO2, PPP1R15A, CDH5, PDPK1, OPA1, QKI, TMBIM4, LGALS7, TJP2, OPTN, KL, GFI1B, GALR2, HOXA10, PXN,
RPAIN, GH2, MZF1, CNOT8, BHLHE41, ATP4A, RASA1, CMAS, PKD1P6, YWHAB, FH, ICAM3, PROS1, LMO1, ARID1B, AARS1, DKK3, AANAT, GPN1, F9, RBM3, CYP26B1, CD74, SENP3, PPP1R1B,
COASY, BCAS2, HNRNPUL1, ANGPT1, OAT, RPL22, UBA52, SRRM2, HDLBP, LDB3, HOXB13, ATP12A, AATF, GSTT4, PTF1A, GABPA, APCS, ZNF423, ANGPT2, RPS19, ADRB1, NDC1, BAD, UBA2, EPHA4,
SIX2, AKAP1, DCT, TNFRSF13C, LCT, GLIS2, SERPINA5, MED26, CUL4B, MTHFR, TDO2, ABCC4, SUMO4, CCR3, DUSP3, NLRP3, ABCG8, USP18, FKBP3, LSM4, HABP4, PLAG1, ESCO2, POLR2E, TOX,
TMPO, CYB5A, OSCAR, GNA15, BCL11A, ADRA2B, STRBP, BATF, TFPI, LHX3, PLSCR1, MIR221, DMAP1, GJD2, NGB, BBC3, LIFR, ACYP2, SRI, BMPR2, ASCC3, CSF3, ADD1, LIM2, NCF4,
CCR6, CCR1, ACYP1, TXNL4A, MAFA, BANP, CCNB3, ARID3A, DFFB, NASP, BAG6, CPSF4, ABHD14A, HIVEP3, BRWD1, AKAP8L, HOXB2, NDUFA5, MDH1, COX7A1, ACO2, IGFBP2, H3C13, H3C14, H3C15,
USP15, HEXIM2, STAU1, HNRNPH1, OTC, EGR4, TPX2, EMSY, DYNLRB1, CKAP2, AKR1C1, CHRFAM7A, TIMM8A, MUC6, TMBIM6, HMGN1, PAX4, IHH, CIAPIN1, AXL, PRPF40A, PES1, TET2, EN1, TSHR,
TNFRSF21, CXXC1, TFF3, HBP1, S100A11, UBD, BCLAF1, CRYBA1, CXCR5, RBM4, LSM10, ARC, LMX1B, STK38L, SCN8A, PER3, SDHD, APTX, SAP18, PRDM1, RBBP5, POLG2, TEAD1, EYA1, TP53INP1,
MPG, BBS2, PKIA, CNN1, PCNT, MSL3, DMC1, MAP3K11, SLC17A8, HAMP, NKX2-5, AIMP2, SH3BP5, NUP160, GTF3A, HOXB7, RPL7A, CLPP, BCL9, PLA2G6, WNT3, GNL3L, HPX, CLCA1, GRIN2C,
RSPO1, KLF15, UBN1, PPP1R13L, GEMIN6, RHD, WNT10B, DARS1, MCCC1, MYF6, UBC, TAX1BP1, WNT2, ROCK1, CSTF1, YME1L1, EDNRB, OXR1, HLA-DRB4, RBM14, CREB3L3, BABAM1, PRPF31, LIMD1, HES6,
ACLY, LHX2, EPHX2, WNT11, GPHN, SERPINA7, ZNF331, AHCY, EEF2, SNAPC2, PFN1, GNAQ, CCL7, GNAS, OLIG1, DSP, FCGR1A, HTRA2, ZNF185, CD46, YBX2, EVPL, CYP27A1, ADORA1, KDM5A,
SLCO1B3, WIPF2, ADORA2A, AHRR, CRKL, IPO8, EP400, LSM1, SIK2, RPS27A, NUP50P1, RANBP9, INSL3, NSD2, MOG, CRADD, PHF1, FOXH1, YEATS4, IFNL3, CARD9, MAFF, PPM1D, LAP3, ME3,
SPHK2, TAF1L, BSX, COX6A1, CYP17A1, IPO9, LYVE1, SAT1, NUP35, PAH, ADAM17, LSS, MRC1, S100A8, CHST14, LDLRAD4, SF3B1, MOB2, POLR1A, JARID2, APOA4, CAPNS1, MAP1LC3B, CLDN1, SLCO1A2,
TRMU, HMGN2, MED15, POU2F2, BOC, HES1, HLA-E, CILK1, RNF34, IFT122, STC1, IRAK3, ABCC1, DTL, KIT, FURIN, TOR1A, LTC4S, ZAR1, PHGDH, NELFB, CACYBP, TLX3, SLCO4A1, LPP,
MDH2, HHEX, GSS, TXN2, CRYBA4, HESX1, ELP1, CTC1, HTR2C, DRAP1, ZIC3, PROCR, RP9, CLCA2, CLCA4, CPSF2, CPT1A, MCHR1, HSPB8, BTC, SLC1A3, SERPINB8, FAAP24, AK5, MSN,
MAG, BLNK, SOX1, OPRK1, MME, DBT, CSTB, IFITM1, TRIM22, SLC25A6, USP22, PRMT7, RFX5, ALOX15B, HBD, LHX9, RAD51D, NPPC, PIK3CG, VIPR1, TPM2, RPP38, SLC6A1, PROP1, GABRB3,
MAP3K14, PLIN2, STING1, MPL, WBP11, PFN2, ANXA4, BNC1, SMPD1, RBM23, CRYGB, CFB, MMS19, DCTN2, MAT1A, H1-7, MAEA, SIX4, NOP2, MST1, RNF168, SIM1, CMA1, TRIM25, HAX1,
MDM4, HMX2, PELI1, SAV1, FOXC2, C3, RNASE2, GRIN2D, CRYBB2, GRIK4, PITX3, CA13, CA3, BTAF1, CD3D, SPTB, CASP8AP2, USP9X, DLX3, DAZL, NUP205, TNFRSF10B, VSX2, PDP1, HSPE1,
CXCL3, SERPINB2, PCF11, POLRMT, CASP4, ITK, THAP1, PINX1, H2AZ1, SULT1E1, MKNK1, LTBR, FGR, PRMT6, MRAP, RAD1, ARHGEF12, H1-8, UGT2B7, ECT2, TRIO, CREB3L4, FAM20C, RPA3, UCP3,
UBE2E3, DDX6, RRN3, SPAG11A, ADAMTS2, ELL2, UXT, HMOX2, HOXB9, MYLK, MED21, PTER, SPTA1, MORF4, SLC32A1, TTN, SRR, HSPA5, TBX2, CXCR1, ADH4, DCP1A, JMY, CCL4L2, CSE1L,
MIR17, CASR, PYGL, SNAI2, NFE2L1, WAPL, ARG1, CHFR, NUP85, PDCD5, CHAF1A, EIF3A, RMI1, E4F1, TTK, HNRNPA3, CD58, PTAFR, SIVA1, PYGM, SSTR5, CDKN2B, MGAT5, ATF5, NAIP,
FAAH, RNASET2, DOCK11, BIN1, SLC7A11, FAM3B, CFI, CD81, XPO6, FCER2, ARR3, PRKCD, CCN4, MYT1, HNRNPH2, NABP2, WEE2, RPL11, ABAT, AKIP1, OR10A4, STRN, TAF1, ITLN1, CDH4,
RTN4, MAP1B, MED17, CXCL11, MRGBP, TRPS1, PYGB, C5AR1, CCL8, MED7, PRIMA1, ALPI, IL22, DNASE2, MRS2, NPFFR1, PAPSS1, WDR82, CCL4L1, AS3MT, HLA-DPB1, RAPGEF3, LHX6, FLG, SKIC8,
TFAP2C, REEP5, DUSP16, NXF2B, NXF2, C19orf33, RBPMS, HSF4, CLEC3B, SLURP1, TOLLIP, ELP3, HAS1, YARS1, NLRP5, TPH2, NMS, CACNA1G, PCSK9, TP63, DPYSL5, MXD1, PTPN6, SDHA, PNRC2,
JDP2, AIP, DDX46, PGRMC2, CHUK, APOD, PURB, ATP2A2, EHHADH, ZCCHC7, EPB41, SDHAF2, POLD1, HSPA2, PAPOLB, FKBP6, NHS, RUVBL1, KSR1, HRH1, RECQL5, XPO7, COMMD1, TCL1B, STS,
MRI1, ELF5, POLR2L, F2RL1, SEBOX, DPPA2, NAPSA, CWC25, DDX24, SEPSECS, SMC5, CHD1, ZNF638, DDX17, KCNA2, DVL3, CSNK1E, EIF4G2, RAB40AL, ARF3, LAX1, CCL21, NDRG2, NPY2R, PDSS1,
CRNKL1, POLR3D, SPAG11B, AMBP, CYP3A7, AIM2, DCPS, CCL27, UCN2, RPTOR, PDE6D, HLCS, ITPR2, BCCIP, BEX2, P2RX7, SSU72, AMER1, WDR11, TFG, TFAP2B, SDHC, CD99, RPS2, PCSK1,
KLF7, ZNF266, FPR2, SUCLG2, ANP32CP, CANX, ALDH18A1, RPS6KA3, CLDN5, HOXA2, CCAR1, DYNC1H1, NAP1L1, MTBP, ROS1, ABRAXAS2, CHEK2, SMC2, SEH1L, DLX1, CAPN3, H1-2, ARAF, DYNLL1, FGF9,
MICOS13, ILF2, LAMP1, TET3, SPRY1, RBBP6, PTPN13, GJB6, CLEC4C, NFATC2IP, EFS, TLE2, SPAG9, MMD, ZRANB2, SIX5, HTR2A, FKBP9, KLK7, TWIST2, HLA-DRB5, ANKRD12, MTSS1, SIAH2, WTIP,
RDX, SP140, PPT1, PTGIS, ACR, FXR2, NLRP2, MED6, TOMM20, DCN, SGF29, TADA3, PNMA1, SPIN2B, BIN2, RGMB, CC2D1A, ZFHX3, ACVR1B, MFN2, ARHGDIA, ADRA1D, ZIC2, PSMD10, DPP4,
ZFPM2, PAQR7, DDN, AGAP2, NEUROG1, SNIP1, DMRT1, NXN, NMUR2, HES3, BTD, HNF4G, DIRAS3, GIP, RASSF2, ITGAE, PFN4, ASS1, KLK4, CELSR3, LIN28B, PDCD11, CNTLN, GEN1, SOBP,
SDC1, FANCB, LARGE1, MAT2A, GLIS3, SIM2, QRFPR, IGKV3-20, HLA-DQB3, ADRA2A, MPV17, ANOS1, NDUFS1, RYK, DRD1, TRPC7, KARS1, FMN1, SLC18A2, ANKRD11, RPSA, TAF7, RAB1B, MBNL2, BEAN1,
TMSB4X, PFKM, PSMD4, PLP1, INA, RAP2B, CNOT2, TET1, RBMY1A1, CENPE, TRIB3, PDIA3, MYBL1, ALDOA, EPHB2, PON1, NELFA, SCG2, CD82, DLL4, PAK2, H1-1, PLP2, MED16, CT45A1,
AKR1C4, HEMGN, CDKL5, POP4, MBD2, ROCK1P1, DUSP8, RPAP2, NIT1, ABCC8, CNTN3, SBDS, S100A7, EIF5A, MACROD1, TLE4, CD59, GRAP2, POLA1, AKT3, ARVCF, GBX2, SAFB2, OTX1, CSF2RA,
RAI1, TMEM245, REG3A, SLC25A5, GRIN3B, NAP1L4, PLIN1, ZNF23, RAPGEF1, TAF4, CYP20A1, TNNT2, SNORA29, CNTFR, HPD, TP53INP2, ASPH, HRH3, GUK1, ZNF521, AIPL1, GREB1, KPNA4, GJB1, RNH1,
KIAA0319, MN1, TNKS2, UST, NHLH2, PHOX2A, GEMIN7, MTF2, BMPR1A, RBFOX1, FXR1, ZNF274, KCNJ11, PSENEN, TNFRSF14, SERBP1, ELAC2, ANKRD2, CD2BP2, KMT2E, ETV5, APOBEC3D, IFI35, PYGO2, FAF1,
TOP1MT, CASP10, COX10, HINT1, NDUFS7, FAM170A, SYN1, PNKP, MED8, MLLT6, CCNL1, USB1, ASF1A, TPT1, PPIE, PPM1E, APLNR, CKAP5, HCN1, NMRAL1, SAR1A, MARCKS, CD177, ZNF10, BLVRA,
POLM, ERAS, EPHB3, CETN2, CENPC, DST, UBQLN2, BMP6, ING5, CBX2, TDP1, SSTR3, SI, SSTR4, SAA2, SERPINA1, PIWIL4, DNAH14, DNAH12, INCENP, SDCBP, LRPPRC, TEAD4, SAP30L, IGH,
RMI2, GAB2, HOXD10, NDUFS2, GAS6, PGC, RGPD1, LITAF, RPP30, VPS4A, ENG, TCHH, RASD1, PDE3A, MIR222, TAF10, CDK12, KDM6A, GTF2H5, ADRA1B, CHD8, MBNL3, FRAT1, RBM8A, IKZF1,
CYP2R1, ANPEP, CHD7, BACH1, MCF2, NRP1, HLTF, PPRC1, NDUFS8, DCAF1, PLA2G2A, ELK1, TMEM70, ANXA11, CEACAM6, BEX1, KRT1, MC2R, MND1, DDX25, KLF8, GREM2, NLE1, PLRG1, ZFP36L1,
ADSL, NEK2, UBR1, COX6A2, SERTAD1, SH2D2A, SNRPD2, DNAH5, CDK13, MUC4, SPIN1, NRM, HDAC10, TAF6, ACKR5, NPTX2, TRPC6, CNOT7, UBE2A, CCR4, YIPF2, TNFAIP2, NPM3, PXDN, BRAP,
DHRS2, CCL15, NFX1, FKBP7, DFFA, EIF2AK2, PDE4D, TSEN54, P2RX3, ALDH1A3, PTK7, SGTA, NSMCE2, GCAT, DGUOK, ATG7, AVPR1B, NAT10, NXF3, SETD7, LUC7L3, LMX1A, COX7A2, ZC3HC1, PCIF1,
ALDH3A1, SIX1, AMHR2, ROCK2, PARN, TCOF1, DEFB1, CDIPT, SKAP2, AGFG1, DUX4L6, ELP2, FABP1, FOXO6, ETV3, USP4, CYP2J2, DNAAF4, ATP6AP2, SFTPC, SF3B4, BRD3, FOXD3, PPP1R14A, FSCN2,
NPY5R, CYSLTR1, MNAT1, FAN1, SPOP, IGFBP6, ELN, NTRK1, WNT7B, FLII, RPL13A, SOD3, CNST, PHF12, APRT, STK35, CRTC3, PHF20, OGA, PRDX2, HINFP, CREB3L2, CTNS, PLK3, SNRK,
PSME4, UAP1, PKP1, RD3, SUDS3, PDE4B, HOXB6, RAVER1, STRADA, MT1E, WRAP53, ROBO1, MRFAP1, TIAL1, TNNI3, LSM7, TRIM9, TEAD2, DCAF7, FBXL3, WNT16, ZNF224, MCAM, MINK1, DAZAP1,
SECISBP2, NMB, CYGB, MAS1, MT-ATP8, CLDN4, QRFP, CCIN, CREBZF, LRPAP1, EYA2, FGF23, CETP, AHNAK, CLIP1, DUX4L8, TOMM40, SMNDC1, FZD4, GLO1, CDH7, CCDC112, SIN3B, INPP5D, DPYSL3,
BFSP2, UBE2B, SETX, AVPR2, HSPH1, SLC2A4RG, METTL13, ADH7, TNFRSF4, IRS4, COX6C, ACVR2A, UPF3B, EML1, MED24, PA2G4, IQGAP1, DRD3, PAWR, GPR15, APOA2, ADRB3, CGB8, ARSH, FBXO7,
SP110, PROK2, NBPF8, THRAP3, ST8SIA2, DDX3X, SCP2, STK17B, TBL1Y, SPIB, NACC1, SCO1, CARD14, MED28, CD248, ALOX15, ACTA1, FLVCR2, HOXB8, OR2AG1, CKM, EHF, ETV1, NDUFA13, B4GALNT2,
TSPYL2, F10, CITED2, ATF7, DCDC2, HOXD4, KCNAB2, RPL21, AQP4, ACD, KDM3A, TTF1, FGF5, CDH8, RHAG, DUSP10, SNED1, NLRC5, DTYMK, ZC3H14, XAGE1B, CSRP3, GATAD2B, FSCN3, VEZF1,
FZD5, FZD7, DGAT1, GEMIN8, NRTN, COX6B1, NIN, KCNMA1, LSM6, CDH19, LYAR, GGN, FBXL15, SCML2, FLT4, HORMAD1, EIF2AK4, POU4F2, CBX6, USH2A, BANF2, RXFP1, VPS72, HIVEP1, SSX2B,
PREP, POLE, SOD1, ERCC3, ARID4A, CTSG, PLD1, PPP1R13B, PTGIR, CR2, HYLS1, HTR1F, GRIN1, SEMG1, PHF19, CTNND2, PCGF1, PPP1R8, SCO2, LIN9, DNAJB6, ENC1, VRK3, AKR1C2, CXCL16,
LPO, GAGE12G, IER3, GPX2, FKBP10, CDAN1, SH3GL1, NUP54, MIR145, MED13L, HSD17B1, CLPS, SPIN2A, GRIN3A, THOP1, TADA2A, IRAK1BP1, RBM25, MIR223, ATP11A, IPO11, HM13, ADK, FGF3, PPIB,
LIMK1, MLLT3, RERG, AVPR1A, NACA, ZMIZ1, SOCS4, IL1R2, RGS10, ADNP, PDE5A, CTDSPL, MAPK12, GRM4, AEN, PRPF4, PGM1, PARP3, CNOT1, MAPKAPK5, UHRF2, MAGEA1, CXCL13, STOM, NHERF1,
MBD3, SLC25A4, APLP2, HSPG2, MED31, PHYH, GFM1, TENM1, CCNE2, MAGEA3, CD2, PHC2, CYBA, ASF1B, IL9, SALL2, ELF4, ADRA2C, AKR7A3, FECH, TCN2, SLC16A3, SAE1, NMNAT3, TREX1,
LDOC1, BSG, SOX6, ACACB, ITGB1, STK25, CGB3, TBX18, TKT, SYCE2, THAP5, DUSP7, ARHGEF7, PNPLA2, RIOX2, RLBP1, RPS15, LPIN2, NSG2, FMO3, KCNQ5, DHH, SYCE1, CD9, PHLPP1,
POLR2I, SLC22A1, ECE1, IRF2BPL, ZNF467, TECR, NGDN, DMWD, SSBP1, NEIL2, GLYATL1, IRAK2, DDX42, DOT1L, CES1, MTO1, SKIC2, HADHA, DHCR24, DIDO1, FAAP100, DIO1, ZBTB32, BIK, CREB3,
REPIN1, PEG10, FBXO38, HAP1, KAT6A, NUCKS1, SNAPC4, HMBOX1, POLR3B, CREB3L1, DAND5, SMC1A, MYOC, PSMC3IP, PIM2, ZNF76, USP37, RPS6KA2, IFITM3, MSLN, NEUROG2, TRO, LSP1, VCAN, DNAH9,
TRERF1, KIF4A, TBXAS1, ERH, SELENOW, HYOU1, SLC16A1, PPAN, CCN3, GK, AASDHPPT, MAP3K8, PIN4, ASNS, PNPT1, GTF2IRD1, INTS9, ROBO2, NVL, IDE, BAK1, NFYC, BAG3, LSAMP, VEGFB,
NOL7, CTH, ALAS2, USP39, CDC42SE2, SRD5A2, PSMD7, LDHC, HTR5A, ELF1, PRPF40B, PGLS, MT1A, DXO, GCNT2, ACOX1, ABCA4, TNFAIP8, CRK, PKNOX2, ALKBH3, ANXA7, CAMK1, GRAP, KCNK9,
NOLC1, GLIS1, DAPK1, CCNO, NPC1L1, RLN2, LSG1, IL33R, CPE, SNRNP40, PRKD2, ZHX3, AMELX, GRHL1, PHF21A, RPP25, SCN4A, SNU13, EFNB1, BLK, AMOT, DUSP2, CNGB3, GSTO1, FFAR4,
TP53AIP1, SLC51A, ITGA4, ZFR, KLF11, APOBEC3H, SRD5A1, SMARCAL1, FFAR1, EPHA2, DPF2, MBD1, SUB1, TACR2, PCP2, PPBP, PKN2, ART3, CYP26C1, SIGLEC15, PRAME, SNRPE, CAMK2A, MAP2K7, PAF1,
PHF10, BGN, GRWD1, HRK, AMELY, GNAT2, CHGB, OGN, COLEC12, PDCD2, TTC39A, GPR135, L3MBTL1, NCR3, PLD2, KPNA6, PRSS21, GFRA1, CEACAM1, KLRK1, PTK2B, TGIF2, DDX56, PPP1R7, UTF1,
CBX1, TARS1, ITGB2, TLX1, RACGAP1, CFL1, FOXN1, EVI5, RNF112, PRDM16, VRK2, FDX1, HDX, KIF5B, NFRKB, MED4, RCHY1, SNAI3, NDE1, YWHAG, PMEL, FOXB1, SLC25A20, L3MBTL2, COPS3,
FBXL20, TES, LGALS7B, REM1, STX8, NPLOC4, ZIC4, NKD1, CAND2, DPPA3, CTNNA1, CD8A, APLP1, CARD10, CSRP2, TRIM63, UGT2B4, BTG3, C1D, FSHB, MAPK6, KCNA6, MEPCE, SDC2, RBM22,
HELZ, HMGCS2, AKIRIN2, CLEC2A, PBX3, KNTC1, PUS1, HOXA13, GPR148, EFHD1, PHF5A, NOTUM, COX7C, ELOVL5, AFF3, RABL6, SULT1A1, CD247, HOXB3, TUB, SOCS5, ZNF350, TXK, KMT5C, KMT5B,
PIK3R1, HLA-DMA, DPPA4, HMGN5, FRG1, SPANXA1, SPANXA2, CYS1, RAD54L2, DGKA, CLTC, HIF1AN, ADIRF, H1-9P, ADCY10, MMP25, EIF4A1, PSG9, PHF6, SARNP, ADGRV1, EPM2A, GABRG2, EPSTI1, CDKN2D,
SOX18, HADH, HHAT, IL23A, NME1, GRM8, WDR13, NDUFV2, CRIP2, APOLD1, ACSL1, FOXJ1, SELPLG, PF4, FZD2, PAQR8, FUBP1, DHX16, DKKL1, C4A, ADCYAP1R1, DAG1, TDP2, ADH6, MSC,
SPRY2, RAD54B, RBMX, NOL6, CACNA1H, TRPC3, TXLNG, AMPH, NAA38, TCF25, ZNF217, MT1G, GAPDHS, SRCAP, MIR10B, GPR50, ADH1B, HCN2, FOXK2, CXXC5, SCNN1A, KLK2, EPX, TNFRSF8, PAK4,
ADI1, IL16, BAHD1, TFF2, CDH13, FOXJ2, EMX1, RNF111, BRDT, CHRM2, MACC1, LMO7, GOLGA3, SLC2A4, KHDRBS3, RLIM, RPGRIP1, POLR3GL, IL17RC, SNRPA1, CGB5, CGB7, BUD13, MYH1, MYO1C,
MED29, GPN3, WAS, BRF2, MAPKAPK3, ZNF335, CAMK2D, OTUD7B, NR2C2AP, BOP1, DNAJC7, PLEKHO1, CAPN10, NECTIN1, RBMY1J, WFDC2, NACA3P, FADS2, SELENOH, SNRPC, UTP4, MBD3L1, IWS1, SOCS6, TAC3,
CDON, PRKG2, MIR31, GZMK, DSCR8, PODN, FOXK1, TRIT1, BTNL2, FAU, BBX, TASP1, FSTL3, OR13H1, TGIF1, TARBP1, PUS3, GPANK1, PAK6, BEST1, MAML2, RPA4, CXCL6, DHCR7, PYGO1,
DNTTIP1, NKIRAS1, RPS19BP1, FAXDC2, INTS11, NUDT16, RPP21, MEI1, CYP4V2, CDH11, PSMC3, KCNQ1, MBOAT4, FETUB, OSR2, ZNF202, SEC63, THEMIS2, UTP3, SMAD1, RARRES2, EAPP, ZNF83, TTC4, NELL2,
PC, POU3F4, GOLPH3, REC8, SENP8, NDUFV1, CNGB1, RAD54L, TNFRSF18, MYH9, MTUS1, CD48, WNT2B, F8A1, F8A2, EEF1A2, NTRK2, UACA, PLAC1, HOXB5, LHX1, MYL2, CDK10, YTHDC1, SORD,
ZBTB17, BASP1, PPM1H, ZPR1, CIDEC, PLAAT4, FEZ1, ATP5PO, VBP1, MAK16, LZTS2, LHX8, WNT5B, CSNK1D, TRPC1, SEC13, TEN1, XPR1, CNGA3, SHQ1, H1-3, EMX2, SHOX, CD1D, PTOV1,
TRMT1, TEAD3, GPR17, NEK1, ACP5, CYP4F3, SRA1, RDH16, HPGD, DCXR, ZSCAN26, FHL3, RASSF5, ATP2C1, KIF11, FLAD1, HACD3, TSPY3, S100A12, SELENBP1, TSPY10, HLF, SLCO2B1, TCEA2, WRNIP1,
MTTP, PVR, GNLY, PLAGL1, KDM8, TIMP3, PRDX4, GPR55, FGF20, ENPP2, PRLHR, SMC6, RPS9, RGMA, PHF8, JCHAIN, RGS7BP, FMOD, USP11, SRRM1, WNT9A, LBX1, CA10, PEA15, CD28,
YWHAH, EPHA8, TLR10, SPTBN1, RASIP1, DLX4, PKP3, RPS10, SIRPA, AKTIP, NMNAT2, YY1AP1, SUCLA2, FCGR2B, ZNF79, NTN1, PRDX3, MTERF1, L1CAM, NOB1, TEP1, ENO3, MCL1, FOXI1, ERBIN,
EME1, FRS2, DBX1, HNRNPR, CRYBB3, MFGE8, LTB4R, ADH5, MED10, HADHB, AGAP3, TMF1, MIR22, SND1, AKR1D1, DYRK3, PDC, HEYL, GOPC, KDM5C, MIPEP, PISD, SURF6, CYP2F1, TAF12,
PLN, UBE4B, TM7SF2, KRT10, PLA2G10, SLC10A3, STT3A, IPO4, SETD1B, NRDC, GNRHR2, ADORA3, SERPINC1, KLF16, AGA, ARX, DCP2, MKNK2, OAZ1, GTPBP2, INSIG2, RCE1, CHRNA5, TRAF5, POLR2F,
POU2F3, ACVR1, EDN3, E2F7, S100A1, RPL30, SRMS, DUSP9, GRM7, NLRP9, FIGLA, TNFAIP6, PADI6, ZP2, GPR149, SLC30A9, OOSP1, CYP51A1, FGD3, MAPK1IP1L, SLC39A12, RHOBTB2, SLC30A6, EIF4ENIF1, MAPK15,
CCNJ, ZP4, FANK1, GPR3, OR3A1, GBX1, MDS2, HSD3B7, SPAG16, IRAG2, RPL29, CCRL2, SCAMP4, PGBD3, BCL2L10, STYX, SLC39A10, IQUB, FRRS1L, PGBD5, PRKAB1, NPBWR2, TRIB2, HOXC9, TLE6,
DND1, PKMYT1, SLC39A9, MED18, BMP10, DMRTA1, RHCG, PHF7, SLC39A13, SLC4A8, CHORDC1, PRPS1L1, AVEN, TCTA, SNRNP27, SLC7A6, PTDSS2, SLC6A9, SLC30A7, GFPT1, USP47, OPRD1, PTGER2, NOBOX, PTGER3,
ZP1, PLA2G4C, DYNLT3, PSMB6, H1-10, RBKS, PPP2R1A, SUCLG1, CLNK, SPATA16, ADCY3, SLC39A7, PFKL, ADCY9, HOXC6, CMKLR2, HOXA4, PDE4DIP, HIRA, NCAPD2, CLTA, IRX2-DT, ZP3, STAU2, LINS1,
NCAPD3, ADCY8, OVGP1, PDE9A, SLC30A2, PRPS1, WHAMM, MAD2L1P1, WBP2NL, ADCY6, SLC39A14, SMS, INHBB, SLC39A8, NDC80, PDCD6IP, TRIB1, IFNGR2, GPR101, POLQ, POP7, PARD6A, CPXM2, UMOD, NADK,
TIE1, PSG11, PSG6, LEMD1, BSPRY, GGTA1P, BPIFA1, CCT6B, AGO3, WBP2, LRBA, NAT2, CMKLR1, RPS26P6, RBMXL2, NUAK1, ELL3, PSG2, TRIP12, PSG8, ITPRID2, CHST15, TXNDC8, ACSM2A, NINL,
MBD3L2, PSG1, CAD, CCT3, DPPA5, HASPIN, DCLRE1C, ZFP57, MTRR, PSG3, NANOS3, SMC4, CRPPA, MEGF6, CHIA, SHPK, KRT71, TACSTD2, SHD, PPP1R12C, MAP2K2, RPS26, WDR83, RBBP9, IFT172,
AVIL, SHC2, NANOS1, OR10T2, UBE2V2, H3-5, CEACAM3, ADAMTS9, PLB1, BPIFA2, CDV3, CFAP74, DPT, LDHB, NNAT, BACE2, TRIM13, EHMT2, MID2, NLRP7, MRPL58, GREM1, CENPA, SLCO2A1, EIF4A2,
GALK1, SMCP, IKZF3, P4HTM, ITGB5, TDRD7, MSRA, ACVR2B, PSAT1, CXCL14, ELOVL4, ECM1, TIGD1, HES4, ROM1
